Organism: Mus musculus (genes given as human orthologs)
Source: Harmonizome dataset MPO Gene-Phenotype Associations
Set type: phenotype
Association: gene-phenotype associations from phenotyping studies of knockout mice
Measurement: association by various assays depending on phenotype

Genes (14):
- MITF (melanocyte inducing transcription factor)
- SOST (sclerostin)
- ABCB4 (ATP binding cassette subfamily B member 4)
- CHSY1 (chondroitin sulfate synthase 1)
- AGTR2 (angiotensin II receptor type 2)
- FIG4 (FIG4 phosphoinositide 5-phosphatase)
- CLDN18 (claudin 18)
- VCP (valosin containing protein)
- TMEM119 (transmembrane protein 119)
- ACP2 (acid phosphatase 2, lysosomal)
- XYLT1 (xylosyltransferase 1)
- ANKH (ANKH inorganic pyrophosphate transport regulator)
- SUCO (SUN domain containing ossification factor)
- WWOX (WW domain containing oxidoreductase)

Set: abnormal trabecular bone connectivity density
any anomaly in the extent of attachments between trabeculae; it may be expressed in ratios of nodes to free ends, trabecular bone pattern factor, and related measures (Mammalian Phenotype Ontology, MP_0010931)
Link: http://www.informatics.jax.org/searches/Phat.cgi?id=MP:0010931
